# positive regulation of ubiquitin-dependent protein catabolic process

Organism: Canis lupus familiaris
Source: Gene Ontology annotations
Aspect: biological process
Evidence codes: IBA biological aspect of ancestor; IEA electronic annotation; ISS sequence or structural similarity

Any process that activates or increases the frequency, rate or extent of ubiquitin-dependent protein catabolic process.

Genes annotated directly (3):
- CCDC22 (coiled-coil domain containing 22): involved in, IBA; IEA
- CLU (clusterin): involved in, IEA; ISS
- BCAP31 (B cell receptor associated protein 31): involved in, IBA; IEA

Genes annotated directly: involved in, IEA (11):
CDK1, EGF, FBXW7, HERPUD1, L3MBTL3, PLK1, PTEN, PTK2B, SGTA, SMURF1, TRAF7

Further genes annotated to more specific terms (45):
- TRIB3 (tribbles pseudokinase 3)
- USP5 (ubiquitin specific peptidase 5)
- NUB1 (negative regulator of ubiquitin like proteins 1)
- SH3RF3 (SH3 domain containing ring finger 3)
- RAD23A (RAD23 homolog A, nucleotide excision repair protein)
- PAQR3 (progestin and adipoQ receptor family member 3)
- DVL1 (dishevelled segment polarity protein 1)
- CDC20 (cell division cycle 20)
- SH3RF2 (SH3 domain containing ring finger 2)
- PLK3 (polo like kinase 3)
- GSK3A (glycogen synthase kinase 3 alpha)
- FBXO22 (F-box protein 22)
- GSK3B (glycogen synthase kinase 3 beta)
- FBXW8 (F-box and WD repeat domain containing 8)
- GABARAP (GABA type A receptor-associated protein)
- DDRGK1 (DDRGK domain containing 1)
- ZER1 (zyg-11 related cell cycle regulator)
- DET1 (DET1 partner of COP1 E3 ubiquitin ligase)
- TRIB1 (tribbles pseudokinase 1)
- SH3RF1 (SH3 domain containing ring finger 1)
- CDC20B (cell division cycle 20B)
- LRRK2 (leucine rich repeat kinase 2)
- PSEN1 (presenilin 1)
- SOCS4 (suppressor of cytokine signaling 4)
- SIRT6 (sirtuin 6)
- CBFA2T3 (CBFA2/RUNX1 partner transcriptional co-repressor 3)
- SOCS5 (suppressor of cytokine signaling 5)
- CCDC6 (coiled-coil domain containing 6)
- TRIB2 (tribbles pseudokinase 2)
- VCP (valosin containing protein)
- AXIN1 (axin 1)
- PRKN (parkin RBR E3 ubiquitin protein ligase)
- STUB1 (STIP1 homology and U-box containing protein 1)
- NKD2 (NKD inhibitor of WNT signaling pathway 2)
- FZR1 (fizzy and cell division cycle 20 related 1)
- HSPA1A (heat shock protein 70)
- AXIN2 (axin 2)
- PRICKLE1 (prickle planar cell polarity protein 1)
- RNF180 (ring finger protein 180)
- DNAJB2 (DnaJ heat shock protein family (Hsp40) member B2)
- NOP53 (NOP53 ribosome biogenesis factor)
- HAMP (hepcidin antimicrobial peptide)
- PSMD10 (proteasome 26S subunit, non-ATPase 10)
- MTOR (mechanistic target of rapamycin kinase)
- PABIR3

Identifier: GO:2000060
Parent terms: is a positive regulation of protein catabolic process; is a regulation of ubiquitin-dependent protein catabolic process
Regulates: positively regulates ubiquitin-dependent protein catabolic process
Child terms with annotated genes: positive regulation of proteasomal ubiquitin-dependent protein catabolic process (47)
